Organism: Homo sapiens
Source: ChEA3 tissue library, cervix
Content: genes co-expressed with the factor in samples of this tissue

Co-expressed genes (300):
ERF FAM222A IRF2BP1 FZD9 RHBDL1 RAC3 DCXR ATG4D SLC25A22 ATOSB SLC10A3 CASKIN2 CLIC3 KLF16 MPND ARL4D GPS1 MRPL38 ZNF296 FAM174C PRMT1 ARHGDIA EPOP GRIN3B DAPK3
ADAT3 TMUB1 CBX8 BCL2L12 CDC34 TESK1 TRABD RPUSD1 ZNF628 TMCC2 CPTP DCAF15 RP11-45M22.4 WDR18 ETV2 PRR7 KREMEN2 SAP25 FSCN1 SPACDR TRIP6 ADM5 CILP2 LHB METRN
MAP1S GJC2 CCDC61 ABHD8 F12 ROGDI METTL26 PEX14 NSMF CTU2 MNX1 CBX4 BAX CBARP CLTB HOMER3 AKT1S1 SSBP4 ZNF837 CTU1 PNPLA2 ELOF1 MEIOSIN DDA1 NACC1
C19orf73 C8G BGLAP PCSK4 DLX2 NR2F6 POLDIP3 DNLZ RASSF7 RNF126 PLPPR2 CHMP1A TRAF7 SCYL1 XXBAC-BPG246D15.9 CTXN1 CDR2L ADAMTSL5 ADISSP C6orf136 STRN4 ALKBH7 TSPO MRPS12 PRX
TEAD4 C17orf100 REXO1 MLF2 KEAP1 TNK1 UBALD1 CCDC107 NICOL1 CCDC154 SMIM29 INTS15 EMC6 TENT5B CAMSAP3 SMIM1 PLEKHF1 GCAT GUK1 NR1H2 SLC25A10 IER5L PCGF2 MCAT MRPL54
CORO1B TSR3 FBXL15 FBXL14 CTAG2 MRPS34 STRA13 JOSD2 UBTD1 GJD3 NAA38 ZYX MIF NDUFA11 RAB35 MAP2K7 MLST8 HIC2 TIMM13 NME3 RPLP2 INKA1 CCDC137 SLC2A4RG MAPK7
FIZ1 MRPL4 NAPRT BORCS6 ANTKMT U2AF2 NRARP JPT1 RTN4R SLC25A39 IMPDH1 SCAF1 BBC3 PEMT THAP8 SDF2L1 ATP6V0C PWP2 MRPL23 CHCHD6 RP11-540D14.8 SMPD2 MPV17L2 PIM3 TOB2
GAS2L1 NPAS1 AMH ZNF653 RHOT2 CDT1 IRS2 WBP2 ZNF598 DOHH SYNGR4 ACD CTB-60B18.10 PPFIA3 ZGLP1 TSEN34 CCDC116 PTBP1 MAFA MRPL12 KHSRP POLR2L FBXL19 TMEM160 OGFR
FAM171A2 KCTD5 SLC25A1 GRIN1 SPATC1L FAM53A GBX2 B4GALT2 POLR2J SOX18 RAB5C ALKBH2 FDXR MYADML2 PRR25 CATSPERQ FKBP8 TNFRSF12A SLC75A1 TMEM151B RAB11B RAVER1 MRPL41 AC129492.1 HSPBP1
UBE2M CTDP1 TIMM44 RP13-766D20.1 PGP RARA PDE6G EFNA2 DNASE1L2 ADRM1 PROB1 KCTD2 ZNF579 YDJC ID3 TFPT UNC119 PYCR1 RP11-20I23.3 CCDC102A SELENOM PABPN1L OTX1 UBE2I GPX4
UBALD2 MYL11 HYAL3 SF3A2 NOC4L GREP1 DUSP9 INO80B THAP4 LRRC73 TIMM29 ZNF777 ISOC2 UPK2 POLRMTP1 LYPLA2 RP11-313M3.1 TRADD ZNF787 PDXP CDK2AP2 PAQR4 DDX54 PWWP2B FAM222B
TMC6 PPM1J BOK AP1S1 CACTIN GALK1 CENPB RPL36 ABCD1 SCO2 HAGHL APRT CYB5R3 CAPN15 DLX3 PDLIM7 DVL1 RTN4RL1 RAB11FIP3 SHISA8 FBRS CASKIN1 ZNF524 TBL3 PRRX2

Transcription factor: SNAPC2 (small nuclear RNA activating complex polypeptide 2)
